RP11-600F24.7
Homo sapiens, miEAA, NPInter mature

microRNAs (9):
hsa-miR-106a-3p, hsa-miR-145-3p, hsa-miR-296-3p, hsa-miR-3184-3p, hsa-miR-338-3p, hsa-miR-423-5p, hsa-miR-5195-3p, hsa-miR-542-3p, hsa-miR-892c-3p
